# negative regulation of stem cell population maintenance (GO:1902455)

Organism: Mus musculus
Source: miEAA, GO Annotations indirect mature

microRNAs (75):
- mmu-miR-34b-5p
- mmu-miR-17-5p
- mmu-miR-3064-5p
- mmu-miR-20b-5p
- mmu-miR-1896
- mmu-miR-290a-5p
- mmu-miR-758-3p
- mmu-miR-362-3p
- mmu-miR-3967
- mmu-miR-466i-3p
- mmu-miR-350-3p
- mmu-miR-301b-3p
- mmu-miR-466g
- mmu-miR-1306-3p
- mmu-miR-434-3p
- mmu-miR-384-5p
- mmu-miR-190a-5p
- mmu-miR-672-5p
- mmu-miR-290a-3p
- mmu-miR-5119
- mmu-miR-292a-5p
- mmu-miR-501-3p
- mmu-miR-155-5p
- mmu-miR-3572-3p
- mmu-miR-329-3p
- mmu-miR-677-5p
- mmu-miR-149-5p
- mmu-miR-3470a
- mmu-miR-5127
- mmu-miR-467f
- mmu-miR-712-5p
- mmu-miR-106a-5p
- mmu-miR-30c-5p
- mmu-miR-453
- mmu-miR-30d-5p
- mmu-miR-15a-5p
- mmu-miR-129-1-3p
- mmu-miR-24-3p
- mmu-miR-129-2-3p
- mmu-miR-1930-5p
- mmu-miR-1927
- mmu-miR-669f-3p
- mmu-miR-9-5p
- mmu-miR-3071-5p
- mmu-miR-30e-5p
- mmu-miR-377-3p
- mmu-miR-466m-3p
- mmu-miR-19b-3p
- mmu-miR-500-3p
- mmu-miR-466l-3p
- mmu-miR-30b-5p
- mmu-miR-1947-5p
- mmu-miR-686
- mmu-miR-29a-3p
- mmu-miR-717
- mmu-miR-5121
- mmu-miR-1298-5p
- mmu-miR-30a-5p
- mmu-miR-3970
- mmu-miR-466o-3p
- mmu-miR-1894-5p
- mmu-miR-150-5p
- mmu-miR-3085-3p
- mmu-miR-3108-5p
- mmu-miR-664-3p
- mmu-miR-1971
- mmu-miR-466f-3p
- mmu-miR-3473d
- mmu-miR-340-5p
- mmu-miR-181a-5p
- mmu-miR-3066-5p
- mmu-miR-1981-5p
- mmu-miR-543-3p
- mmu-miR-3097-3p
- mmu-miR-674-5p
